# serpina6

Organism: Homo sapiens
Source: Harmonizome dataset GeneRIF Biological Term Annotations
Set type: biological term
Association: gene-biological term associations from literature-supported statements describing functions of genes
Measurement: association by literature curation

serpin peptidase inhibitor, clade A (alpha-1 antiproteinase, antitrypsin), member 6. This gene encodes an alpha-globulin protein with corticosteroid-binding properties. This is the major transport protein for glucorticoids and progestins in the blood of most vertebrates. The gene localizes to a chromosomal region containing several closely related serine protease inhibitors which may have evolved by duplication events. [provided by RefSeq, Jul 2008] (NCBI Entrez Gene Database, 866)

Genes (4):
SERPINA1, SERPINA6, TPH2, SLC6A4
